ANKRD12
Homo sapiens, miEAA, miRTarBase mature

microRNAs (15):
- hsa-miR-106b-5p
- hsa-miR-140-3p
- hsa-miR-144-3p
- hsa-miR-155-5p
- hsa-miR-17-5p
- hsa-miR-19a-3p
- hsa-miR-19b-3p
- hsa-miR-20a-5p
- hsa-miR-20b-5p
- hsa-miR-342-5p
- hsa-miR-365a-3p
- hsa-miR-3692-3p
- hsa-miR-374a-5p
- hsa-miR-519d-3p
- hsa-miR-93-5p
